Organism: Homo sapiens
Source: miEAA, NPInter precursor

microRNAs (2):
- hsa-mir-30c-1
- hsa-mir-448

microRNA set: ARRDC3
